gall bladder epithelium
Homo sapiens, Harmonizome dataset TISSUES Text-mining Tissue Protein Expression Evidence Scores

Set type: tissue
Association: protein-tissue associations from automated text-mining of biomedical literature
Measurement: association by text-mining

Genes (102):
- CFTR (CF transmembrane conductance regulator)
- MUC6 (mucin 6, oligomeric mucus/gel-forming (gene/pseudogene))
- MUC5B (mucin 5B, oligomeric mucus/gel-forming)
- MUC2 (mucin 2, oligomeric mucus/gel-forming)
- KCNMA1 (potassium calcium-activated channel subfamily M alpha 1)
- NR1H4 (nuclear receptor subfamily 1 group H member 4)
- ABCG8 (ATP binding cassette subfamily G member 8)
- ABCG5 (ATP binding cassette subfamily G member 5)
- GPBAR1 (G protein-coupled bile acid receptor 1)
- MUC4 (mucin 4, cell surface associated)
- NRAS (NRAS proto-oncogene, GTPase)
- MUC1 (mucin 1, cell surface associated)
- HRAS (HRas proto-oncogene, GTPase)
- ABCA1 (ATP binding cassette subfamily A member 1)
- COX5A (cytochrome c oxidase subunit 5A)
- UCA1 (urothelial cancer associated 1)
- KRAS (KRas proto-oncogene, GTPase)
- VIP (vasoactive intestinal peptide)
- TP53 (tumor protein p53)
- DUOXA2 (dual oxidase maturation factor 2)
- CLEC2B (C-type lectin domain family 2 member B)
- ASXL1 (ASXL transcriptional regulator 1)
- CKS2 (CDC28 protein kinase regulatory subunit 2)
- CUBN (cubilin)
- GAK (cyclin G associated kinase)
- LPA (lipoprotein(a))
- SETD7 (SET domain containing 7, histone lysine methyltransferase)
- EZH2 (enhancer of zeste 2 polycomb repressive complex 2 subunit)
- TNK2 (tyrosine kinase non receptor 2)
- NR1H3 (nuclear receptor subfamily 1 group H member 3)
- AURKA (aurora kinase A)
- HTATIP2 (HIV-1 Tat interactive protein 2)
- P2RY2 (purinergic receptor P2Y2)
- GLYCAM1 (glycosylation dependent cell adhesion molecule 1 (pseudogene))
- TBK1 (TANK binding kinase 1)
- TUBB (tubulin beta class I)
- NR1H2 (nuclear receptor subfamily 1 group H member 2)
- CYP7A1 (cytochrome P450 family 7 subfamily A member 1)
- ATP8B1 (ATPase phospholipid transporting 8B1)
- CCK (cholecystokinin)
- UBE2C (ubiquitin conjugating enzyme E2 C)
- SOX17 (SRY-box transcription factor 17)
- APOA1 (apolipoprotein A1)
- ERP29 (endoplasmic reticulum protein 29)
- LGR4 (leucine rich repeat containing G protein-coupled receptor 4)
- KRT7 (keratin 7)
- HES1 (hes family bHLH transcription factor 1)
- KRT19 (keratin 19)
- LRBA (LPS responsive beige-like anchor protein)
- MANF (mesencephalic astrocyte derived neurotrophic factor)
- PPARA (peroxisome proliferator activated receptor alpha)
- CA2 (carbonic anhydrase 2)
- AGR2 (anterior gradient 2, protein disulphide isomerase family member)
- CA4 (carbonic anhydrase 4)
- PCNA (proliferating cell nuclear antigen)
- RGMB (repulsive guidance molecule BMP co-receptor b)
- CCNB2 (cyclin B2)
- EPHA7 (EPH receptor A7)
- GLRX (glutaredoxin)
- LRP2 (LDL receptor related protein 2)
- PEG10 (paternally expressed 10)
- TSG101 (tumor susceptibility 101)
- DROSHA (drosha ribonuclease III)
- CCKAR (cholecystokinin A receptor)
- ALPG (alkaline phosphatase, germ cell)
- ALPL (alkaline phosphatase, biomineralization associated)
- ALPP (alkaline phosphatase, placental)
- CDKN2A (cyclin dependent kinase inhibitor 2A)
- AQP1 (aquaporin 1 (Colton blood group))
- ACOX1 (acyl-CoA oxidase 1)
- AQP8 (aquaporin 8)
- EDN3 (endothelin 3)
- ANKRD11 (ankyrin repeat domain 11)
- CDH1 (cadherin 1)
- PSCA (prostate stem cell antigen)
- CLDN7 (claudin 7)
- GGH (gamma-glutamyl hydrolase)
- MCM2 (minichromosome maintenance complex component 2)
- TXNRD1 (thioredoxin reductase 1)
- CTNNB1 (catenin beta 1)
- CDX2 (caudal type homeobox 2)
- CXCR6 (C-X-C motif chemokine receptor 6)
- GGT2P (gamma-glutamyltransferase 2, pseudogene)
- KRT18 (keratin 18)
- NR0B2 (nuclear receptor subfamily 0 group B member 2)
- MTDH (metadherin)
- CA7 (carbonic anhydrase 7)
- PPARG (peroxisome proliferator activated receptor gamma)
- SRC (SRC proto-oncogene, non-receptor tyrosine kinase)
- ASMT (acetylserotonin O-methyltransferase)
- SULT1E1 (sulfotransferase family 1E member 1)
- KRT20 (keratin 20)
- PLA2G1B (phospholipase A2 group IB)
- MCM7 (minichromosome maintenance complex component 7)
- PRKAR1A (protein kinase cAMP-dependent type I regulatory subunit alpha)
- PTGS2 (prostaglandin-endoperoxide synthase 2)
- CXCL16 (C-X-C motif chemokine ligand 16)
- VIPR1 (vasoactive intestinal peptide receptor 1)
- NEUROG3 (neurogenin 3)
- NKX2-2 (NK2 homeobox 2)
- GP2 (glycoprotein 2)
- DAO (D-amino acid oxidase)
